Organism: Homo sapiens
Source: DSigDB
Evidence: approved drug, PubChem bioassay activity

Targets (1):
- ADRB3 (adrenoceptor beta 3)

Compound: Mirabegron
